SHBG
Homo sapiens, Harmonizome dataset Pathway Commons Protein-Protein Interactions

sex hormone-binding globulin. This gene encodes a steroid binding protein that was first described as a plasma protein secreted by the liver but is now thought to participate in the regulation of steroid responses. The encoded protein transports androgens and estrogens in the blood, binding each steroid molecule as a dimer formed from identical or nearly identical monomers. Polymorphisms in this gene have been associated with polycystic ovary syndrome and type 2 diabetes mellitus. Alternative splicing results in multiple transcript variants. [provided by RefSeq, Jan 2014] (NCBI Entrez Gene Database, 6462)

Link: http://www.ncbi.nlm.nih.gov/gene/6462
Set type: interacting protein
Association: protein-protein associations from low-throughput or high-throughput protein-protein interaction data
Measurement: association by data aggregation

Genes (120):
- APOA2 (apolipoprotein A2)
- C6 (complement C6)
- KIAA0753 (KIAA0753)
- VTN (vitronectin)
- ITIH4 (inter-alpha-trypsin inhibitor heavy chain 4)
- NOMO1 (NODAL modulator 1)
- C1S (complement C1s)
- RMND5B (required for meiotic nuclear division 5 homolog B)
- CD177 (CD177 molecule)
- AP2A1 (adaptor related protein complex 2 subunit alpha 1)
- AKR1B1 (aldo-keto reductase family 1 member B)
- PROS1 (protein S)
- SRF (serum response factor)
- APOM (apolipoprotein M)
- SERPINA1 (serpin family A member 1)
- UBE3A (ubiquitin protein ligase E3A)
- DES (desmin)
- GRB2 (growth factor receptor bound protein 2)
- EPYC (epiphycan)
- KLK4 (kallikrein related peptidase 4)
- C9 (complement C9)
- ATP5F1A (ATP synthase F1 subunit alpha)
- APOC3 (apolipoprotein C3)
- AK2 (adenylate kinase 2)
- APOC2 (apolipoprotein C2)
- EEF1A1 (eukaryotic translation elongation factor 1 alpha 1)
- COL6A6 (collagen type VI alpha 6 chain)
- C1R (complement C1r)
- ACP3 (acid phosphatase 3)
- SLC37A1 (solute carrier family 37 member 1)
- ITIH2 (inter-alpha-trypsin inhibitor heavy chain 2)
- SPTLC2 (serine palmitoyltransferase long chain base subunit 2)
- SPMIP6 (sperm microtubule inner protein 6)
- ACTG2 (actin gamma 2, smooth muscle)
- DSTN (destrin, actin depolymerizing factor)
- ZC3H12A (zinc finger CCCH-type containing 12A)
- COL1A2 (collagen type I alpha 2 chain)
- SNAPIN (SNAP associated protein)
- AZGP1 (alpha-2-glycoprotein 1, zinc-binding)
- HDHD5 (haloacid dehalogenase like hydrolase domain containing 5)
- APOA4 (apolipoprotein A4)
- APOE (apolipoprotein E)
- A1BG (alpha-1-B glycoprotein)
- CLEC4G (C-type lectin domain family 4 member G)
- PSTPIP1 (proline-serine-threonine phosphatase interacting protein 1)
- CD5L (CD5 molecule like)
- PACSIN2 (protein kinase C and casein kinase substrate in neurons 2)
- CP (ceruloplasmin)
- NRF1 (nuclear respiratory factor 1)
- KIRREL1 (kirre like nephrin family adhesion molecule 1)
- FN1 (fibronectin 1)
- ASPM (assembly factor for spindle microtubules)
- FGB (fibrinogen beta chain)
- CLDN4 (claudin 4)
- SAA2 (serum amyloid A2)
- CTSD (cathepsin D)
- LRP2 (LDL receptor related protein 2)
- MT1F (metallothionein 1F)
- KNG1 (kininogen 1)
- FLOT1 (flotillin 1)
- TRIM33 (tripartite motif containing 33)
- APOD (apolipoprotein D)
- OPTN (optineurin)
- CFH (complement factor H)
- ALB (albumin)
- APOBEC3C (apolipoprotein B mRNA editing enzyme catalytic subunit 3C)
- MT1G (metallothionein 1G)
- CEP192 (centrosomal protein 192)
- CLU (clusterin)
- PLA2G4B (phospholipase A2 group IVB)
- SRI (sorcin)
- APOA1 (apolipoprotein A1)
- LUM (lumican)
- PLG (plasminogen)
- DDX3Y (DEAD-box helicase 3 Y-linked)
- SEMA3F (semaphorin 3F)
- MXD4 (MAX dimerization protein 4)
- C4A (complement C4A (Chido/Rodgers blood group))
- FGA (fibrinogen alpha chain)
- HRG (histidine rich glycoprotein)
- PSTPIP2 (proline-serine-threonine phosphatase interacting protein 2)
- A2M (alpha-2-macroglobulin)
- LBP (lipopolysaccharide binding protein)
- PTGDS (prostaglandin D2 synthase)
- SLC37A4 (solute carrier family 37 member 4)
- MPDU1 (mannose-P-dolichol utilization defect 1)
- ITIH1 (inter-alpha-trypsin inhibitor heavy chain 1)
- PLP2 (proteolipid protein 2)
- GC (GC vitamin D binding protein)
- FLNA (filamin A)
- ACTA2 (actin alpha 2, smooth muscle)
- PON1 (paraoxonase 1)
- PKM (pyruvate kinase M1/2)
- AHSG (alpha 2-HS glycoprotein)
- FYTTD1 (forty-two-three domain containing 1)
- C4BPA (complement component 4 binding protein alpha)
- PLA2G4A (phospholipase A2 group IVA)
- C4BPB (complement component 4 binding protein beta)
- HYI (hydroxypyruvate isomerase (putative))
- AMBP (alpha-1-microglobulin/bikunin precursor)
- FGG (fibrinogen gamma chain)
- TINAGL1 (tubulointerstitial nephritis antigen like 1)
- C3 (complement C3)
- CFB (complement factor B)
- SNRNP70 (small nuclear ribonucleoprotein U1 subunit 70)
- SAA4 (serum amyloid A4, constitutive)
- TTR (transthyretin)
- MT2A (metallothionein 2A)
- APOC1 (apolipoprotein C1)
- APEH (acylaminoacyl-peptide hydrolase)
- UBE2O (ubiquitin conjugating enzyme E2 O)
- ASB16-AS1 (ASB16 antisense RNA 1)
- SORD (sorbitol dehydrogenase)
- SERPIND1 (serpin family D member 1)
- EIF3E (eukaryotic translation initiation factor 3 subunit E)
- ACTB (actin beta)
- EIF3F (eukaryotic translation initiation factor 3 subunit F)
- IGHG2 (immunoglobulin heavy constant gamma 2 (G2m marker))
- F2 (coagulation factor II, thrombin)
- AP1B1 (adaptor related protein complex 1 subunit beta 1)
